# inflammatory skin and bowel disease, neonatal, 1

Organism: Homo sapiens
Source: GenCC gene-disease validity submissions

Genes (1):
- ADAM17 (ADAM metallopeptidase domain 17): moderate (autosomal recessive, Ambry Genetics); strong (autosomal recessive, Labcorp Genetics (formerly Invitae)) PMID:20603312 PMID:22010916; definitive (autosomal recessive, G2P) PMID:33953303 PMID:34993966; strong (autosomal recessive, PanelApp Australia) PMID:21041656 PMID:22010916; 1 more

Identifier: MONDO:0013693
